Gene list: PC(18:1(9Z)/20:4(5Z,8Z,11Z,14Z))
Species: Homo sapiens
Database: Harmonizome dataset HMDB Metabolites of Enzymes
Link: http://www.hmdb.ca/metabolites/HMDB08114
Set type: metabolite
Association: protein-metabolite associations by manual literature curation
Measurement: association by literature curation

Genes (77):
PLA2G2F PLD2 LRAT CHKA PLCD3 PLB1 PLSCR3 SGMS2 PLSCR5 PLTP PEBP1 PLA2G4C LPCAT1 ATP11C PNPLA6 PEBP4 PLD4 CHPT1 PLA2G5 PLA2G12B ABCB4 PTDSS1 PEMT ATP8B1 MOGAT2
ATP9A PLD6 LPCAT3 PITPNA LYPLA2 PLA2G1B ATP10A CLC PLA2G2E CEPT1 PLA2G15 PLA2G2C ATP8B4 ATP8A2 PLD3 PITPNM3 ATP8A1 SCGB1A1 SGMS1 LYPLA1 PLA2G10 PLA2G3 PLA2G12A PLD1 PLA2G4F
ATP11A ATP8B2 ATP10B PLA2G4E PITPNB PITPNM1 PLA2G4A ATP8B3 PLSCR1 ATP10D PLA2G2D PCYT1A ATP11B PCTP PLSCR2 BDH1 PLSCR4 ARFGAP1 PLA2G4D PLA2G4B PLA2G6 APOA5 PITPNM2 PCYT1B LCAT
PLA2G2A LPCAT2
